Organism: Mus musculus
Source: MSigDB 2026.2.Mm, Mammalian Phenotype Ontology

Members (8):
Gli3, Sp7, Memo1, Mef2c, Fgfr3, Foxc1, Nsd2, Sh3pxd2b

Set: MP_FAILURE_OF_ENDOCHONDRAL_BONE_OSSIFICATION
failure to initiate or a block in the process of the formation of bone by the replacement of cartilage tissue with mineralized bone
Exact source: MP:0008275
